microRNA set: poly(ADP-ribose) glycohydrolase activity (GO:0004649)
Species: Mus musculus
Database: miEAA, GO Annotations indirect mature

microRNAs (7):
- mmu-miR-19b-3p
- mmu-miR-301b-3p
- mmu-miR-466f-3p
- mmu-miR-466q
- mmu-miR-467f
- mmu-miR-669c-3p
- mmu-miR-7b-5p
